# FOSL2 (FOS like 2, AP-1 transcription factor subunit)

Organism: Homo sapiens
Source: ChEA3 tissue library, fibroblast
Content: genes co-expressed with the factor in samples of this tissue

Co-expressed genes (300):
SBNO2, TNRC18, AMOTL2, CHD3, CNOT12, ABL1, SOCS3, VGLL3, ADAMTS2, HSPG2, LAMB2, BAHCC1, H6PD, GAS1, THBS2, CTIF, KANK2, CITED2, CTDSP2, NOTCH2, CACNA1C, KDM2A, ARHGEF2, PEAK1, ADGRA2,
YAP1, PDGFRB, NDST1, EVC, KIRREL1, RUNX1, SRC, AEBP1, MRC2, BCL9L, PPP1R9B, FBLN2, TNS2, DAAM2, LAMC1, OSBPL5, TBC1D2B, RP11-958N24.1, FBN1, NUMA1, COL16A1, SNX33, PLXND1, MYO1C, METRNL,
ARHGAP35, TNS1, COL5A1, OSMR, CTDSP1, TLN1, ERF, CSF1, JDP2, LRP1, NCOR2, TTC7A, KHNYN, MXRA5, SERPINH1, PTK7, TNFRSF1A, MLLT1, MAPKAPK2, KCTD11, EHBP1L1, PKD1P1, CCN1, SYDE1, ARHGEF17,
NUCB1, COL12A1, IL1R1, CEBPD, PTPRM, FYN, PKD1, VEGFA, JAK1, EMILIN1, ZHX3, SLC38A10, LOXL1, ARHGEF25, SETD7, RXRA, ETS1, PLEKHO2, LZTS2, TRIM8, CICP14, HDAC7, MYH9, AHNAK, C15orf62,
PDE4DIP, AP2A2, SAMD4A, TBC1D9B, CIC, COL3A1, STAT6, RP11-1212A22.1, MPRIP, NFATC4, PPP1R18, FLNA, COL1A2, ADCY7, ATP8B2, C1RL, SPEG, TEP1, RAI1, NFKB1, LAMA4, COL6A2, CAVIN1, LASP1, ARHGEF11,
LAMP1, CUEDC1, RAB11FIP3, CNTNAP1, CYTH3, MYO1E, MAP3K12, MTCL1, WIPF1, RAB11FIP5, MLLT6, RNF213, MRTFA, RAD23B, CDC42BPB, MED13L, INPPL1, STAT3, TNIP1, ATN1, STIM1, ZZEF1, CDC42EP1, ARHGAP21, MICAL3,
RARA, LATS2, WDTC1, NFIX, PLEC, PLXNB2, CERCAM, KIF1C, MINK1, C1R, FKBP10, NCKAP5L, SNX18, MTSS2, ZBTB47, MXRA7, JUN, ZSWIM8, ADM, TEAD1, ASXL1, AFAP1, PML, AHRR, PIEZO1,
AHR, CLSTN1, DENND5A, DVL3, ESYT2, ADCY3, SASH1, ZC3H7B, ZFAND3, FARP1, ZBTB4, ACTN4, DNAJB2, SEC16A, WDR81, PACS1, USP35, CEBPB, MAP7D1, DSE, CUL7, MARCKSL1P1, PLXNA1, BCAR1, NDRG1,
GPR17, FSTL1, ABCA2, MAP4, SLC27A1, ARHGAP23, MBTPS1, ZBTB7B, PRRX1, MAST2, HIC1, RIN3, SRCAP, ZNF358, PFKFB3, SERTAD2, MYOF, ATP2A2, COL6A1, ZNF865, KIF13A, SLC12A4, ZCCHC24, CSNK1D, CTSZ,
DOCK1, TWIST2, ITGAV, ELL, DLST, EXT1, TRAM2, CLIP2, LMCD1, AKT2, HHIPL1, TMEM119, TRIO, FBXL7, AP2A1, MECP2, RPTOR, ANKRD13A, STX5, CTD-2228K2.1, SLC2A4RG, MYO9B, PLEKHM2, B3GNT9, GALNT2,
IQSEC1, MEF2D, PIP5K1C, IER5L, GNA11, POFUT2, FAM168A, ARHGAP29, RGP1, RABGAP1, CHPF2, UBXN6, ARAP1, UBE2Z, CD99L2, KDM4B, ECM2, SNX19, ALPK2, CUL9, ISLR, ZFP36L1, CH17-472G23.4, CCDC80, SLIT3,
COL5A2, SH3PXD2A, TFE3, SKI, NFE2L1, ELF4, BGN, OLFML2B, PCDHGB7, ATRN, LOXL2, COL1A1, NPIPA1, LZTR1, BCL6, PRKACA, CRTC3, ERGIC1, FAM20C, VASN, SH3PXD2B, DAB2IP, ADAMTS10, MGRN1, PAM
